Organism: Homo sapiens
Source: miEAA, NPInter mature

microRNAs (181):
hsa-miR-627-5p, hsa-miR-769-3p, hsa-miR-145-3p, hsa-miR-548n, hsa-miR-513a-3p, hsa-miR-429, hsa-miR-363-3p, hsa-miR-3122, hsa-miR-92a-1-5p, hsa-miR-3120-3p, hsa-miR-2110, hsa-miR-3163, hsa-miR-101-3p, hsa-miR-301b-3p, hsa-miR-410-3p, hsa-miR-302d-3p, hsa-miR-1322, hsa-miR-4644, hsa-miR-1255a, hsa-miR-514a-3p, hsa-miR-766-3p, hsa-miR-655-3p, hsa-miR-338-3p, hsa-miR-21-3p, hsa-miR-1226-3p,
hsa-miR-26b-3p, hsa-miR-516b-3p, hsa-miR-26a-2-3p, hsa-miR-181c-3p, hsa-miR-330-3p, hsa-miR-3666, hsa-miR-33b-3p, hsa-miR-106b-3p, hsa-miR-23b-3p, hsa-miR-302e, hsa-miR-382-3p, hsa-miR-342-3p, hsa-miR-632, hsa-miR-488-3p, hsa-miR-9-5p, hsa-miR-561-3p, hsa-miR-520a-5p, hsa-miR-874-3p, hsa-miR-320d, hsa-miR-3681-3p, hsa-miR-634, hsa-miR-1284, hsa-miR-4288, hsa-miR-9-3p, hsa-miR-185-3p,
hsa-miR-545-3p, hsa-miR-548g-3p, hsa-miR-1255b-5p, hsa-miR-500b-5p, hsa-miR-369-3p, hsa-miR-376a-3p, hsa-miR-587, hsa-miR-4284, hsa-miR-551b-3p, hsa-miR-578, hsa-miR-20b-3p, hsa-miR-568, hsa-miR-3143, hsa-miR-636, hsa-miR-206, hsa-miR-300, hsa-miR-219a-2-3p, hsa-miR-130a-3p, hsa-miR-495-3p, hsa-miR-320a-3p, hsa-miR-513b-5p, hsa-miR-454-3p, hsa-miR-520g-3p, hsa-miR-191-3p, hsa-miR-23a-3p,
hsa-miR-1193, hsa-miR-577, hsa-miR-500a-3p, hsa-miR-520d-5p, hsa-miR-2909, hsa-miR-93-3p, hsa-miR-4254, hsa-miR-3180-3p, hsa-miR-515-3p, hsa-miR-301a-3p, hsa-miR-432-3p, hsa-miR-376b-3p, hsa-miR-3185, hsa-miR-620, hsa-miR-92b-3p, hsa-miR-630, hsa-miR-381-3p, hsa-miR-423-5p, hsa-miR-520c-3p, hsa-miR-323a-3p, hsa-miR-124-3p, hsa-miR-105-3p, hsa-miR-195-3p, hsa-miR-519e-3p, hsa-miR-4295,
hsa-miR-24-2-5p, hsa-miR-367-3p, hsa-miR-302c-3p, hsa-miR-506-3p, hsa-miR-4307, hsa-miR-200c-3p, hsa-miR-182-3p, hsa-miR-320b, hsa-miR-520e-3p, hsa-miR-3164, hsa-miR-1-3p, hsa-miR-130b-3p, hsa-miR-380-3p, hsa-miR-3119, hsa-miR-1267, hsa-miR-3140-3p, hsa-miR-1270, hsa-miR-498-5p, hsa-miR-520b-3p, hsa-miR-200a-3p, hsa-miR-373-3p, hsa-miR-892a, hsa-miR-19b-1-5p, hsa-miR-466, hsa-miR-32-3p,
hsa-miR-548l, hsa-miR-1972, hsa-miR-593-3p, hsa-miR-543, hsa-miR-4317, hsa-miR-204-5p, hsa-miR-671-3p, hsa-miR-1297, hsa-miR-501-3p, hsa-miR-450b-3p, hsa-miR-106a-3p, hsa-miR-371a-3p, hsa-miR-613, hsa-miR-16-2-3p, hsa-miR-31-3p, hsa-miR-374a-3p, hsa-miR-100-3p, hsa-miR-302b-3p, hsa-miR-623, hsa-miR-374b-3p, hsa-miR-362-3p, hsa-miR-605-5p, hsa-miR-4326, hsa-miR-200b-3p, hsa-miR-539-5p,
hsa-miR-497-3p, hsa-miR-372-3p, hsa-miR-3162-5p, hsa-miR-25-3p, hsa-miR-320c, hsa-miR-526b-3p, hsa-miR-1279, hsa-miR-376c-3p, hsa-miR-4429, hsa-miR-548p, hsa-miR-527, hsa-miR-633, hsa-miR-335-3p, hsa-miR-518a-3p, hsa-miR-625-3p, hsa-miR-142-3p, hsa-miR-3161, hsa-miR-96-3p, hsa-miR-520h, hsa-miR-302a-3p, hsa-miR-519d-3p, hsa-miR-141-3p, hsa-miR-938, hsa-miR-23c, hsa-miR-370-3p,
hsa-miR-1243, hsa-miR-607, hsa-miR-1305, hsa-miR-3158-3p, hsa-miR-548c-3p, hsa-miR-135a-3p

microRNA set: OCIAD1
